# TRMT112 (tRNA methyltransferase activator subunit 11-2)

Organism: Homo sapiens
Source: TransmiR v3, ChIP-seq

Level 1: binding at a predicted promoter (1):
- hsa-mir-12136
